Organism: Homo sapiens
Source: GenCC gene-disease validity submissions

Genes (4):
- P3H2 (prolyl 3-hydroxylase 2): supportive (autosomal dominant, Orphanet) PMID:21885030
- LRPAP1 (LDL receptor related protein associated protein 1): supportive (autosomal dominant, Orphanet) PMID:23830514
- SCO2 (synthesis of cytochrome C oxidase 2): supportive (autosomal dominant, Orphanet) PMID:23643385
- SLC39A5 (solute carrier family 39 member 5): supportive (autosomal dominant, Orphanet) PMID:24891338

Disease: rare isolated myopia
Identifier: MONDO:0020207
